ITP metabolic process (GO:0046041)
Homo sapiens, miEAA, GO Annotations indirect mature

microRNAs (25):
- hsa-miR-122-5p
- hsa-miR-124-3p
- hsa-miR-143-5p
- hsa-miR-197-3p
- hsa-miR-2276-5p
- hsa-miR-24-3p
- hsa-miR-3135b
- hsa-miR-324-5p
- hsa-miR-3652
- hsa-miR-4287
- hsa-miR-4430
- hsa-miR-4469
- hsa-miR-4685-3p
- hsa-miR-4695-3p
- hsa-miR-504-3p
- hsa-miR-564
- hsa-miR-5693
- hsa-miR-5698
- hsa-miR-642a-5p
- hsa-miR-6499-3p
- hsa-miR-6787-3p
- hsa-miR-6867-3p
- hsa-miR-6892-3p
- hsa-miR-7113-3p
- hsa-miR-891a-3p
